Organism: Xenopus tropicalis
Source: Gene Ontology annotations
Aspect: biological process
Evidence codes: IBA biological aspect of ancestor

Genes annotated directly (1):
- slc13a5 (solute carrier family 13 member 5): involved in, IBA

Further genes annotated to more specific terms (3):
cd151, slc13a2, slc13a3

GO term: succinate transport
The directed movement of succinate, the dianion of ethane dicarboxylic acid, into, out of or within a cell, or between cells, by means of some agent such as a transporter or pore.
Identifier: GO:0015744
Parent terms: is a C4-dicarboxylate transport
Child terms with annotated genes: succinate transmembrane transport (3)
